Infection - suppurative
Homo sapiens, DisGeNET, all sources

UMLS: C3249881
Class: Disease or Syndrome

Score below 0.1, mostly text-mined (20):
HPD IL1B CXCL8 CCN6 AGO2 VSX1 ABO CAMP DCR IFNG IL6 IL12B CXCL10 LBR MMP2 MMP8 P2RX7 PTPN6 NR0B2 BOP
